microRNA set: Pde1a
Species: Mus musculus
Database: miEAA, miRTarBase mature

microRNAs (8):
mmu-miR-24-3p, mmu-miR-466f-3p, mmu-miR-466i-3p, mmu-miR-466q, mmu-miR-467f, mmu-miR-532-5p, mmu-miR-669c-3p, mmu-miR-879-3p
